Organism: Mus musculus (genes given as human orthologs)
Source: Harmonizome dataset Allen Brain Atlas Adult Mouse Brain Tissue Gene Expression Profiles
Set type: tissue
Association: gene-tissue associations by differential expression of gene across tissues
Measurement: gene expression by in situ hybridization

High expression (284):
ZNF43 IMP3 LIN7B PPP1R21 CYFIP2 PPME1 EIF3C PCSK2 FAM131B ATRX PSMC3 MRPL38 TRAK2 ARPP19 WDR48 TMEM45A KCNV1 NOL4 BRK1 PCLO TMEM14A TTLL11 GAPDH DPY19L1 OPCML
SORL1 SHANK2 PGK1 SRPK2 MELK VAPA PRADC1 HNRNPU CAMSAP2 PAK1 MAP3K10 PAK5 CYRIB R3HDM4 TUBGCP6 LRRC4C TECPR2 STAP1 CASC3 SH3BGRL3 UQCC4 NAPA SEL1L NT5C ABCD2
TMEM63C FHOD3 OXSM NLGN1 TMEM42 NDRG3 BCAS2 DMAC1 ADGRL1 DLGAP2 AMDHD1 PRKAR1B BOD1 CTU1 ZDHHC24 RAB1A EPHB6 GIPC1 ATG9A USP12 CHRM3 ABHD14A TPR MAN1C1 CACNG3
IRF2BPL EPOP RAB6A UXS1 FGFR1OP2 CHMP7 PSMD8 SUSD5 HSPBP1 CAPN5 MLLT3 C15orf40 GATAD2B LDLRAD4 RPAP3 OIP5 ACVR1B PPP1R37 MYO18A GK5 CREG2 SV2B CDH10 ATP6V0C CTNND2
CGGBP1 GRK6 PRKCB TNNC1 RBM34 KLF10 KIAA1549L PIP4K2A TPPP KCNH7 RAD52 STARD8 UBE2E1 GFRA2 TNFRSF8 CDC26 H1-3 CELSR2 GNL1 ATP2A2 TRPV2 GOLGA2 PGM2L1 UBE2E2 INTS15
TMEM151A EVI5 MRPL48 KCNB1 GNB1 VMO1 CACNB1 BMP1 BSN RNF8 TM4SF5 CORO1B CETN1 RAPGEF1 SMIM7 KATNAL1 CBX6 TRUB2 ARHGAP32 NCBP2 RAB11FIP2 DNASE1L2 LACTB2 MYBPHL MRAS
HKDC1 TNFRSF11A KRT77 VMP1 GABRA1 GCFC2 LY6E TSPAN5 ADAP1 TTC13 C2orf69 HCFC2 ITPA ANTXRL MYL4 FBXO22 PDAP1 KALRN C17orf67 FSCN1 RAPH1 MARCHF6 SHISA5 EGLN1 MYO9A
BORCS6 SHISA4 GINS1 VPS45 POLDIP2 ANGEL1 SMTNL1 ACAP3 ADAM15 ATP1A1 LIMCH1 OLFM2 PPM1K ZNF260 TTC9B SLC39A10 ST6GAL2 FYRD1 ARNT2 LMTK2 PCNX2 DNAJC14 NUDT3 UBR3 CATSPERZ
SMAP1 UBQLN4 UBE2B ZWINT CASK QTMAN TNFAIP6 ROCK1 ZNF416 SCUBE1 TMED9 LYST DUSP3 CTNNA2 CASP16P ZNF771 FRZB DPP3 TXN2 PEBP1 DACT2 PSMB10 TFEC ADNP PRICKLE1
POLR2G ARL16 TNPO2 SPTAN1 HERC3 RTN4RL2 CHD5 RB1 AP4S1 ZDHHC8 KLHL2 STARD3 HACE1 EID2 FRRS1L SNUPN ATP6V1D UBTD2 ZDHHC16 ZNF143 PEX26 ADCY2 TMEM121 SPIN1 SLC9A9
IL1RAPL2 SPPL2C MTERF2 IL17RA RNF216 GNL2 PPP2R2C G2E3 DMGDH DKKL1 PPID PACS1 KIAA0319 SNX13 KBTBD12 ATP6V1G2 RNF126 EXTL1 CDK8 MAGI2 NRN1 UNC50 WWC1 DNAJA2 OR56A3
POP5 TYROBP FKBP15 TEX28 FXYD7 VPS8 EVC2 RALGAPA1 MAP6

Low expression (424):
RTEL1, CPT1A, SLC6A3, LRRC52, ZNF423, CFAP206, TMPRSS11D, TACR3, MAGEH1, MLANA, OR1N2, NR2E3, HCAR2, GJD3, EPGN, CEP70, LAT, ERMAP, UGT2B28, SLC6A16, MUSTN1, NR1H3, ANXA9, SLC67A1, CDK20,
VWA1, KCNJ16, PTPN18, SEMA3B, LRRC69, A2M, IGF2, CATSPERB, HOXD10, ASTL, GRIN2D, CCDC137, HIGD1A, IFRD2, CA9, SLC18A1, DSG3, GPC4, LMBR1L, ZBTB14, IZUMO3, EMG1, LY75, SLC6A4, CAV1,
RYR3, ASPN, FBLN1, G3BP1, ESYT1, AK8, INTS9, C3AR1, MSX1, FAM227B, MKI67, GPHN, TULP4, BTD, CYP26B1, ANKRD65, KCTD5, RXRB, MYBL1, HOPX, STK32A, NR4A2, SHCBP1L, C6orf141, LRRC1,
IRAG1, FGFR4, CLEC12A, LMO1, SLC24A1, TBC1D12, PBX1, VAV1, EPHX3, RSU1, ELF2, KANK2, TNNI3, RANBP6, ANXA2, DNALI1, RPUSD4, MMP28, NRF1, CD81, LAD1, LMO2, SLC13A1, RNF152, DTL,
FAM217A, ZNF263, SLC34A3, RCAN3, SDR16C5, PNCK, STX18, ARL9, ZP2, OR4C3, GJA1, SLC2A5, NFYC, FAM76B, CASQ1, RWDD2B, CATSPERG, RAB3IL1, IZUMO1, NEK5, IFT70A, NR3C2, MBD5, CENPQ, SLC29A1,
PDGFRB, HAND1, LMX1B, WDR55, SLC6A18, HEPACAM, KLKB1, CLIC6, GALR1, CBFB, TEKT1, SLC6A9, GNPNAT1, PRSS37, ARTN, ECE2, MMP8, SLC6A12, ATP5PF, R3HDML, COPB2, CXCL10, MAGEL2, MAGEE2, BLOC1S5,
C5, TAS2R42, PAPSS2, AAMDC, PPOX, GLTP, KCNJ13, BLMH, REC8, NPBWR1, NUTF2, PLXDC1, C2CD2, APEH, SNX22, MPDU1, CD300LF, RGS1, SOX10, NDUFV3, ZHX3, CHRM5, CLPTM1L, GNG13, SGCG,
TMEM219, GCNT3, IMMP2L, SIAH3, TYRP1, CLCA1, BCAN, RHOG, PFKFB1, MICU2, RCL1, IRF6, SPARC, PIGP, RSAD2, FBXO5, ORC3, GLO1, KICS2, TAAR5, LDLR, MED8, GLUL, ETS1, EML6,
TAS2R60, IGSF10, SLC18A2, EVPL, NAGA, DENND5A, CENPF, PLCD1, NIPSNAP3A, NGFR, PLA2G7, PRRX2, KIF5B, ENKD1, NEK2, SLCO1B3, CYSLTR1, CDS2, OS9, VPREB3, CD248, BTG1, ENO4, COL6A6, PHGDH,
KRT25, ZNF219, ENTREP1, DCTD, ALKBH3, OR6S1, DNAI7, ABHD14B, SLC4A4, CNTFR, TRPC4AP, GGN, ATF3, RHBG, CEP41, APP, TBPL2, DAAM2, SERPING1, TMLHE, POFUT2, FRMD4A, SPINK8, CYP7A1, QKI,
DDX39A, GJC3, ATPSCKMT, RBPMS2, RLIG1, TGFB3, ST8SIA4, IRF1, PLEKHG3, OR11H6, HMGCS2, MSTO1, GJD4, UNC93A, IRAK3, CHRNA1, CIDEB, UBN2, ADCY7, CDHR4, CEACAM1, MRPS22, CLDN5, PLEKHG2, CIAO1,
CGNL1, ASCL2, PTGDS, GPR63, NKAIN4, MR1, TM2D3, FGF2, SLC19A1, MGP, FEZ1, IMPG1, PICALM, TMEM63A, SLAMF9, SPMIP10, LHX1, PRPF4, TCF7L2, OTP, TAS2R1, IL27RA, STMN4, RHCG, CHST2,
GNB2, PLLP, BTLA, MAD1L1, PACS2, FNTA, CLDN1, OR51A7, SLC38A4, RNF213, LGALS2, PELO, OLFML1, LGALS9B, PAX3, ETFA, FFAR2, PLP1, TPPP3, SFPQ, GBX2, MFSD6L, ZBTB20, RET, ACSM2A,
A1CF, IRAK1, PARD6G, MTSS2, RNF128, SLC4A2, SLC36A4, PDILT, WDR72, ALDOC, DDX51, CMTM7, CLDN10, TRPM3, CCNE2, ARRDC3, CBLIF, SLC5A3, DTNA, ATP5MC1, CLVS2, IL18RAP, TOP2A, TAS1R1, PIWIL4,
ATAD2B, SEMA4G, FSTL1, GALNT1, ATP13A5, MACROD1, CYB561A3, SFT2D2, CORO1C, ZFX, JUN, SLC39A11, SLC4A7, ATP11A, TSPO, JUNB, CFDP1, RASSF2, PLTP, NDRG1, UBXN10, ABAT, LYPD4, CEP120, FGD5,
TMED4, SEMA6D, OPTN, FASTKD4, COL5A2, SHISA2, TSPAN2, CTPS1, PAPOLA, ITGB1BP1, RELA, NGDN, OLIG1, NTS, MBP, CACHD1, CCL19, ASGR1, SLC43A1, ICAM1, TESPA1, BLOC1S4, A1BG, ETFRF1, C1QL2,
SPO11, GAS1, CARHSP1, CSTB, NPM3, FGD6, DNAH10, ATP2C1, TEKT4, DPPA4, YTHDF2, PGM3, RPL14, MTARC1, SUSD3, CRB1, SERINC5, AQP4, QDPR, SLC9A7, PHKB, FBXW8, EFEMP2, POU2AF1

Gene set: superficial stratum of FCx (cortical plate/marginal zone)
